Organism: Homo sapiens
Source: GTRD 20.06
Method: at least one ChIP-seq meta-cluster of the factor in the promoter, -1000 to +100 bp from the transcription start site

Bound genes (68):
BUD31, CACYBP, CCDC14, CCL5, CCNB1IP1, CENPL, CEP85, CPEB4, DARS2, DNAJB4, DUSP6, EEF1A1, ELAVL4, ENSG00000230021, ENSG00000230124, ENSG00000263963, ENSG00000273129, ERCC1, ESR1, GARS1, GCDH, GCNT3, GGCX, GIPC2, GPSM3,
IL10, INTS4, ISY1, ISY1-RAB43, LINC02851, MIR34AHG, MRPL18, MRPL33, MT-RNR1, MT-RNR2, MT-TF, MT-TP, MT-TV, MTCO1P12, MTCO3P12, MTCYBP18, MTCYBP35, MTND6P3, MTND6P4, NAV1, NCOA1, NIF3L1, ODR4, PDAP1, PMEL,
PPIL3, PTGS2, RAB14, RAB5B, RN7SL181P, RPL7, S100B, SASS6, SLC3A2, SUGT1, TBX3, TCP1, TERT, TIGD4, TIMM8A, TPR, TRMT13, USO1

Factor: HOXC11 (homeobox C11)
